Organism: Drosophila melanogaster
Source: Gene Ontology annotations
Aspect: biological process
Evidence codes: IEA electronic annotation; IMP mutant phenotype

Genes annotated directly (2):
- galla-1 (galla-1): involved in, IMP PMID:25065591
- crb (crumbs): involved in, IMP PMID:25065591

Genes annotated directly: involved in, IEA (5):
gammaTub37C Sse wrd Mps1 gammaTub23C

Further genes annotated to more specific terms (155):
Aladin, Arl8, aub, aurB, aust, Axs, ball, barr, bel, borr, btv, c(3)G, cal1, Cap-D2, Cap-D3, Cap-G, Cap-H2, Cenp-C, CG13137, CG42399, chb, Chro, cid, Cks30A, cmet,
cona, corolla, cort, corto, cup, CycA, CycB, DCTN1-p150, DCTN2-p50, Det, dgt2, dgt3, dgt4, dgt5, dgt6, Dhc98D, east, Eb1, Fancd2, feo, Fign, glu, grau, Grip128, Grip71,
Grip75, His3.3A, His3.3B, Hmr, Incenp, Invadolysin, Kat60, kl-2, Klp10A, Klp3A, Klp61F, Klp67A, Kmn1, Kmn2, larp, Lhr, luna, lwr, Mad1, mei-218, mei-38, mei-41, mei-9, mei-S332, Mer,
mgr, Mgtor, Mink, Mis12, mod(mdg4), msd1, msd5, msps, mst, mtrm, mts, mud, mus301, mus304, mus312, Mzt1, narya, ncd, Ndc80, neb, nenya, Nipped-B, Nnf1a, Nnf1b, nod,
nsl1, nudE, Nuf2, Orc2, Orc5, ord, pav, ph-p, pim, polo, pont, Pp1-87B, Pp1-Y1, Pp1-Y2, Pp2A-29B, PpD5, PpD6, PpN58A, prod, RacGAP84C, RanGAP, RecQ5, rod, Rok, Rpn10,
SA1, sau, Slbp, sls, SMC2, sofe, spas, Spc105R, Spc25, spn-E, SRPK, ssp2, Su(var)2-HP2, sub, Synd, tef, thr, Top2, Topors, tum, tws, uno, vas, Vhl, vilya,
wac, wdb, wisp, Yeti, Zw10

GO term: nuclear chromosome segregation
The process in which genetic material, in the form of nuclear chromosomes, is organized into specific structures and then physically separated and apportioned to two or more sets. Nuclear chromosome segregation begins with the condensation of chromosomes, includes chromosome separation, and ends when chromosomes have completed movement to the spindle poles.
Identifier: GO:0098813
Parent terms: is a chromosome segregation
Child terms with annotated genes: sister chromatid segregation (99); meiotic chromosome segregation (80); spindle elongation (20); chromosome movement towards spindle pole (9); metaphase chromosome alignment (32)
